# Regulation of Steroid Biosynthetic Process (GO:0050810)

Organism: Homo sapiens
Source: Enrichr library GO Biological Process 2026
Set type: genes annotated to a Gene Ontology biological process
Resource: http://www.geneontology.org/

Genes (19):
BMP2 CES1 CYP7A1 WNT4 CGA GPRC6A NR1H4 BGLAP SIRT1 AKR1C3 DGKQ BMP5 NR0B1 FGFR4 FSHB NR5A1 ASAH1 STAR EGR1
